Disease: muscular dystrophy
Species: Danio rerio
Database: Alliance of Genome Resources disease annotations
Description: A myopathy is characterized by progressive skeletal muscle weakness degeneration.
Identifier: DOID:9884
Synonyms: muscular dystrophies; myodystrophica; myodystrophies; myodystrophy
Parent terms: is a myopathy
Child terms with annotated genes: congenital muscular dystrophy (36); oculopharyngodistal myopathy (3); autosomal recessive distal hereditary motor neuronopathy 7 (1); oculopharyngeal muscular dystrophy (2); distal myopathy (33); glycogen storage disease VII (4); Duchenne muscular dystrophy (51); limb-girdle muscular dystrophy (87); Emery-Dreifuss muscular dystrophy (32); facioscapulohumeral muscular dystrophy (16); myotonic disease (37); Becker muscular dystrophy (1)
Evidence codes: IEA electronic annotation; TAS traceable author statement

Associated genes (48):
- lmna (lamin A): implicated via orthology, IEA based on LamC (Dme), lmn-1 (Cel)
- acta1a (actin alpha 1, skeletal muscle a): implicated via orthology, IEA based on ACTA1 (Hsa)
- sgca (sarcoglycan, alpha): implicated via orthology, IEA based on SGCA (Hsa)
- myhz1.2 (myosin, heavy polypeptide 1.2, skeletal muscle): marker via orthology, IEA based on MYH8 (Hsa)
- trim63a (tripartite motif containing 63a): implicated via orthology, IEA based on Trim63 (Rno)
- dysf (dysferlin, limb girdle muscular dystrophy 2B (autosomal recessive)): implicated, TAS PMID:32087766 | implicated via orthology, IEA based on DYSF (Hsa)
- myot (myotilin): implicated via orthology, IEA based on MYOT (Hsa)
- trim2a (tripartite motif containing 2a): implicated via orthology, IEA based on tn (Dme)
- lmnb2 (lamin B2): implicated via orthology, IEA based on LamC (Dme), lmn-1 (Cel)
- cavin4b (caveolae associated protein 4b): implicated, TAS (s983) PMID:27294373
- syne1b (spectrin repeat containing, nuclear envelope 1b): implicated via orthology, IEA based on SYNE1 (Hsa)
- myhb (myosin, heavy chain b): marker via orthology, IEA based on MYH8 (Hsa)
- lama1 (laminin subunit alpha 1): implicated via orthology, IEA based on lam-3 (Cel)
- snta1 (syntrophin, alpha 1): implicated via orthology, IEA based on Syn1 (Dme)
- myhz1.1 (myosin, heavy polypeptide 1.1, skeletal muscle): marker via orthology, IEA based on MYH8 (Hsa)
- col6a3 (collagen, type VI, alpha 3): implicated via orthology, IEA based on COL6A3 (Hsa)
- myhc4 (myosin heavy chain 4): marker via orthology, IEA based on MYH8 (Hsa)
- acta1b (actin alpha 1, skeletal muscle b): implicated via orthology, IEA based on ACTA1 (Hsa)
- sgcd (sarcoglycan, delta (dystrophin-associated glycoprotein)): implicated via orthology, IEA based on SGCD (Hsa)
- dag1 (dystroglycan 1): implicated via orthology, IEA based on Dg (Dme)
- flad1 (flavin adenine dinucleotide synthetase 1): implicated via orthology, IEA based on FLAD1 (Hsa)
- fktn (fukutin): marker via orthology, IEA based on FKTN (Hsa)
- dmd (dystrophin): implicated, TAS (ta222a) PMID:26536238; TAS (ta222a) PMID:38431640; TAS PMID:26186000
- banf1 (barrier to autointegration nuclear assembly factor 1): implicated via orthology, IEA based on baf-1 (Cel)
- trim32 (tripartite motif containing 32): implicated via orthology, IEA based on TRIM32 (Hsa)
- sgcb (sarcoglycan, beta (dystrophin-associated glycoprotein)): implicated via orthology, IEA based on SGCB (Hsa)
- lama2 (laminin subunit alpha 2): implicated, TAS (teg15a) PMID:26536238 | implicated via orthology, IEA based on LAMA2 (Hsa); IEA based on lam-3 (Cel)
- utrn (utrophin): implicated via orthology, IEA based on Dys (Dme)
- pomgnt1 (protein O-linked mannose N-acetylglucosaminyltransferase 1 (beta 1,2-)): implicated via orthology, IEA based on POMGNT1 (Hsa)
- cav3 (caveolin 3): implicated, TAS PMID:15888488 | implicated via orthology, IEA based on CAV3 (Hsa)
- pomt1 (protein-O-mannosyltransferase 1): implicated via orthology, IEA based on POMT1 (Hsa)
- tnfb (tumor necrosis factor b (TNF superfamily, member 2)): marker via orthology, IEA based on TNF (Hsa)
- pomt2 (protein-O-mannosyltransferase 2): implicated via orthology, IEA based on POMT2 (Hsa)
- capn3a (calpain 3a, (p94)): implicated via orthology, IEA based on CAPN3 (Hsa)
- chkb (choline kinase beta): implicated via orthology, IEA based on CHKB (Hsa)
- trim3b (tripartite motif containing 3b): implicated via orthology, IEA based on tn (Dme)
- tnfa (tumor necrosis factor a (TNF superfamily, member 2)): marker via orthology, IEA based on TNF (Hsa)
- lmnl3 (lamin L3): implicated via orthology, IEA based on LamC (Dme), lmn-1 (Cel)
- syne1a (spectrin repeat containing, nuclear envelope 1a): implicated via orthology, IEA based on SYNE1 (Hsa)
- trim2b (tripartite motif containing 2b): implicated via orthology, IEA based on tn (Dme)
- capn3b (calpain 3b): implicated via orthology, IEA based on CAPN3 (Hsa)
- trim63b (tripartite motif containing 63b): implicated via orthology, IEA based on Trim63 (Rno)
- popdc3 (popeye domain cAMP effector 3): implicated, TAS PMID:31610034
- myhz1.3 (myosin, heavy polypeptide 1.3, skeletal muscle): marker via orthology, IEA based on MYH8 (Hsa)
- fkrp (fukutin related protein): implicated, TAS PMID:18477595 | implicated via orthology, IEA based on FKRP (Hsa), Fkrp (Mmu)
- sntb1 (syntrophin, basic 1): implicated via orthology, IEA based on Syn1 (Dme)
- col6a1 (collagen, type VI, alpha 1): implicated, TAS PMID:34992716
- lmnb1 (lamin B1): implicated via orthology, IEA based on LamC (Dme), lmn-1 (Cel)

Further genes annotated to more specific terms (197):
vdra, col12a1a, celf4, sqstm1, myf5, pabpn1l, capn12, hnrnpdl, syne2a, msi2a, fer1l4, dnmt3bb.1, myhz2, smchd1, ldb3b, rilpl1, eml2, capn9, pitx2, myf6, capn2a, scn4ab, hnrnpa3, dnajb4, ldb3a,
celf1, smyhc2, six5, hnrnpa1a, capn8, hook2, anxa11a, ttn.2, flna, jag2a, hmgcrb, gsr, dnmt3ba, celf5b, stub1, clcn1a, scn4aa, timp2a, col6a2, dnajb1a, tmpob, desma, pleca, psmc5, asah1b,
capn1b, celf6, vcp, plecb, nos1apa, capn2b, emd, dnajb6b, msi2b, smyhc3, cacna1fa, flnca, hnrnpa1b, dnajb13, celf3a, ano5b, cacna1fb, pfkma, slc25a5, clcn1b, popdc1, otofa, si:ch211-202f3.4, inpp5ka, zgc:136908,
col4a1, snupn, bet1, myofl, b3galnt2, cnbpb, myof, vdrb, mbnl3, fhl1b, nos1, dnmt3bb.3, myh7l, selenon, matr3l1.1, egf, slc6a5, pfkmb, ttn.1, dtna, rbfox2, pomgnt2, dtnba, trappc11, dnajb1b,
zmp:0000000930, dnajb5, capn1, vwa1, desmb, asah1a, flnba, myog, tcap, dnajb6a, ctss2.2, msto1, lrp12, cacna1da, fer1l6, zgc:112962, timp2b, tmem43, capn1a, zgc:136872, mbnl1, cacna1c, ctss2.1, anxa11b, dtnbb,
hif1aa, myhz1.1l, fat1a, sgcg, dnmt3bb.2, gmppb, inpp5kb, si:ch211-202f3.3, ano5a, nos1apb, dok7a, lrif1, myh6, hif1ab, syne2b, slc25a4, mxtx2, gne, cnbpa, eml5, lemd3, kcnma1b, pabpn1, dpm3, cacna1db,
flncb, cacna1sb, kcnma1a, col12a1b, msi1b, poglut1, dok7b, hook3, crppa, lemd1, fat1b, pomk, cacna1sa, si:dkey-251i10.1, mtap, mbnl2, gosr2, ctss1, smyhc1, myh7, zmpste24, celf5a, eml1, lims2, rxylt1,
large1, fhl1a, hnrnpaba, gipc1, mxtx1, dnajb2, b4gat1, slc25a6, tnpo3, hmgcra, capn2l, zgc:162184, frg1, sntg1, itga7, pla2g6, hmgn2, myod1, hook1, dync1h1, jag2b, trip4
